Organism: Homo sapiens
Source: DisGeNET, all sources
Class: Disease or Syndrome

Score below 0.1, mostly text-mined (19):
CSF2, LAMC2, CXCL13, IL10, AQP4, CXCR5, IFNG, IL2, IL6, CXCL10, CCL2, TLR1, TLR2, TLR6, MIR21, MIR27B, MIR93, MIR570, MIR590

Disease: Neurosyphilis
UMLS: C0027927
